superoxide radicals degradation
Saccharomyces cerevisiae, YeastCyc, ConsensusPathDB

Genes (4):
CTA1, CTT1, SOD1, SOD2
